regulation of neurogenesis
Danio rerio, FishEnrichr library Phenotype GeneRIF Predicted zscore

Set type: genes predicted for the term from their co-expression with genes already linked to it

Genes (97):
actl6a, akap12b, alcamb, apela, arf5, asb11, bmp2b, bmp7a, bms1, brd2a, ccnd1, cdc25b, cdc6, cdkn1ca, cdt1, chd7, chrnd, ctcf, cxcr4a, dbx1b, ddx27, ddx39ab, dhx16, dkc1, dla,
dld, dpy30, dvl2, elavl1a, esco2, etv4, etv5b, ezh2, foxd3, foxi1, fzd7b, gar1, gdf3, gpc4, hcfc1a, hdac1, her1, her7, her8a, hes3, hes6, id1, igf2bp1, leo1, lfng,
mapk14a, med27, mych, nanog, ncaph, neurog1, nipblb, nkx6-1, nop10, nucleolin, nusap1, olig4, pbx4, pnn, pou5f3, prdm12b, prdm14, prim1, prps1a, ptch2, rac1a, rbmx, ruvbl1, ryk, sae1,
sall4, selenoh, sfrp1a, slc43a1a, smarca4a, smo, snai1a, snu13b, snw1, sox11a, sox11b, ssrp1a, stm, tbx16, tdgf1, tnnt2c, tp53, ttk, vangl2, vgll4l, vox, vrtn
